Pathway: glycogenolysis
Species: Homo sapiens
Database: HumanCyc, ConsensusPathDB

Genes (9):
- AGL (amylo-alpha-1,6-glucosidase and 4-alpha-glucanotransferase)
- G6PC1 (glucose-6-phosphatase catalytic subunit 1)
- G6PC2 (glucose-6-phosphatase catalytic subunit 2)
- G6PC3 (glucose-6-phosphatase catalytic subunit 3)
- PGM1 (phosphoglucomutase 1)
- PGM2 (phosphoglucomutase 2)
- PYGB (glycogen phosphorylase B)
- PYGL (glycogen phosphorylase L)
- PYGM (glycogen phosphorylase, muscle associated)
